microRNA set: DIO1
Species: Homo sapiens
Database: miEAA, miRTarBase mature

microRNAs (3):
hsa-miR-335-5p, hsa-miR-383-5p, hsa-miR-224-5p
